Organism: Homo sapiens
Source: ChEA3 tissue library, cervix
Content: genes co-expressed with the factor in samples of this tissue

Co-expressed genes (300):
ST6GALNAC5, RAMP1, IL1R1, PENK, C11orf87, TRPC4, MASP1, HGF, PF4V1, DIRAS3, PTPRN, ABCA8, TMEM100, EPYC, SYNDIG1, LGI2, CAPN6, IGFBP4, CXCL12, TMEM196, ADAMTS5, OLFML2B, MAP3K5, GALNT15, SMPDL3A,
COLEC12, CNTN4, CD248, PDGFRA, EDNRB, GPC6, XPNPEP2, CCDC71L, PWWP3B, FAM20A, CLMP, SST, CRHR1, LTBP1, DLK1, GPR88, WT1, NDNF, SALL1, PRL, FMOD, MLC1, SOBP, SERPINF1, C1R,
ANPEP, WNT16, SLC40A1, FGF7, WIPI1, ANGPTL2, ZEB1, CCDC184, SLC2A10, PRRX1, CPXM1, CTD-2033D24.2, PAM, ENPP2, S1PR3, FRMPD4, FGF10, NPTX2, TWIST1, ADAM33, S1PR1, CLDN23, MXRA8, RASL12, CPZ,
COL1A2, PCDHA7, RP11-1053O12.1, MAPK10, PLAAT5, ID4, RARRES1, WNT2, PGM5P4, RP11-578F21.10, EMILIN2, IRS1, TFAP2D, PCDHB3, HFM1, NIPAL2, HSPB6, MAP1A, TAFA4, MAP6, LXN, PCDHA3, ZCCHC24, C1S, AC026369.1,
RAB23, RFX8, NFATC4, HAPLN1, SERPINA7, ANTXR1, CYBRD1, TMOD1, RNF144A, TBC1D3E, CEMIP, MAN1A1, ITM2B, DIRC1, NBL1, COL24A1, PCDHA8, KERA, WBP1L, MAF, DBX2, DCN, SNX9, ADRA2C, FAM162B,
ADD3, FBLN1, PCDHA6, DEPP1, RET, PLPP4, WWTR1, FAM131B, MICU3, VAT1L, CA12, METTL24, HOXD13, PCDHB5, OSR2, AXIN2, SNAP91, BCL2L10, PCDHB4, ZIM2, VGLL2, EPHB6, SCPEP1, LCNL1, MAGEH1,
SERPING1, SETD7, LRP1B, ARHGAP28, LRRC66, ISLR, GSC, CHST2, MEDAG, NDN, ZNF454, TRPC3, SERINC1, COL14A1, GPRASP1, POMC, SPHKAP, HOXD12, KDR, PCDHGA4, CNTNAP3P1, FOXO1, PCDHGB2, TPST1, GTF2IP4,
PCDHGA2, PCDHGB4, RP11-798K23.5, RHOQ, SERP2, RBM24, HEPH, ANKRD35, RASSF8, TCEAL2, TWIST2, FAIM2, GAS1, C8orf48, ABCA6, CTSO, PDZRN3, ZDHHC14, MMP2, MDFIC, DUSP26, KANK2, CNRIP1, UBE2D3P3, PDGFRB,
TBC1D2B, ADAMTS1, TGFB2, PDGFRL, NKAIN2, AGTR1, GSTA4, SMTNL2, RP11-404K5.2, LOC100421166, SLC7A8, SELENOP, MAGED4B, SH3PXD2B, EMILIN1, VCAM1, EFEMP2, PCDHGB7, SHC3, DCAF12L2, PLPP1, PRKAR2B, PROS1, RSPO3, ZNF502,
ACOX2, OLFML3, LRFN5, PCDHGA3, TMX4, RBMXP4, AMOT, SULF2, SGCB, MFSD1, SPON2, EIF3KP1, PTGDR, RP11-703I16.3, LL0XNC01-240C2.1, ATP5PBP5, STON1, MMP14, AC142525.1, APBB1, PURG, TIMP3, TMEM150C, TSPAN9, IL6ST,
GADD45G, COL6A2, MAGED4, SSC5D, KCND2, NLGN1, RP5-981L23.2, AEBP1, TRHDE, H2BW2, LAYN, SNCA, PRKAR1A, PAMR1, MFGE8, C1QTNF5, ZMAT4, GNG8, PCDHB7, TIMP2, FRZB, IL13RA1, PBXIP1, CTSF, RSPO1,
ELOBP2, COL6A3, CLIC4, LRCH2, PTGFR, BEND6, SARAF, SPATA22, DSEL, NPR2, CCNG2, PCDHGA11, KL, THBS2, BACE1, RP11-116B13.1, DIP2C, CHGB, GPRASP2, CLIP3, CLEC2L, AKR1C1, BRINP1, COL1A1, ABCA9

Transcription factor: EBF3 (EBF transcription factor 3)
